Organism: Homo sapiens
Source: Harmonizome dataset GO Biological Process Annotations
Set type: biological process
Association: gene-biological process associations from curated gene annotations
Measurement: association by literature curation

Genes (10):
ITGAD ITGAL FYN ITGB2 ABL1 ITGAM CADM1 SATB1 CRTAM BTN3A1

Gene set: activated t cell proliferation
The expansion of a T cell population following activation by an antigenic stimulus. (Gene Ontology, GO_0050798)
Link: http://amigo.geneontology.org/amigo/term/GO:0050798
